Relations of Homo sapiens MORC3 in curated interaction databases, through Pathway Commons

MORC3 interacts with AR (BioGRID) [PMID 35785414]; ARK2N (IntAct) [PMID 35914814]; BRCA1 (IntAct/BioGRID) [PMID 29656893]; C6orf141 (IntAct/BioGRID) [PMID 28514442, 33961781]; COPS5 (IntAct) [PMID 35914814]; CRIPT (IntAct/BioGRID) [PMID 26496610]; CUL3 (BioGRID) [PMID 35563538]; DAXX (BioGRID) [PMID 34650047]; DEPDC1 (IntAct/BioGRID) [PMID 26496610]; DOCK8 (IntAct/BioGRID) [PMID 26496610]; DST (IntAct) [PMID 35914814]; DYNLL1 (IntAct/BioGRID) [PMID 20360068, 26496610, 27173435, 33961781, 35271311, 35914814]; DYNLL2 (IntAct/BioGRID) [PMID 27173435, 33961781, 35271311]; DYNLRB1 (BioGRID) [PMID 28718761]; ERCC6 (BioGRID) [PMID 31722399]; FAM9C (BioGRID) [PMID 33961781]; GDF15 (BioGRID) [PMID 33961781]; H2BC10 (IntAct/BioGRID) [PMID 25281560]; H2BC4 (IntAct/BioGRID) [PMID 25281560]; H2BC6 (IntAct/BioGRID) [PMID 25281560]; H2BC7 (IntAct/BioGRID) [PMID 25281560]; H2BC8 (IntAct/BioGRID) [PMID 25281560]; H3-3A (BioGRID) [PMID 36089195]; H3-3B (BioGRID) [PMID 36089195]; H3C1 (IntAct/BioGRID) [PMID 25281560, 34079125, 36089195].
MORC3 interacts with H3C10 (IntAct/BioGRID) [PMID 25281560, 34079125, 36089195]; H3C11 (IntAct/BioGRID) [PMID 25281560, 34079125, 36089195]; H3C12 (IntAct/BioGRID) [PMID 25281560, 34079125, 36089195]; H3C2 (IntAct/BioGRID) [PMID 25281560, 34079125, 36089195]; H3C3 (IntAct/BioGRID) [PMID 25281560, 34079125, 36089195]; H3C4 (IntAct/BioGRID) [PMID 25281560, 34079125, 36089195]; H3C6 (IntAct/BioGRID) [PMID 25281560, 34079125, 36089195]; H3C7 (IntAct/BioGRID) [PMID 25281560, 34079125, 36089195]; H3C8 (IntAct/BioGRID) [PMID 25281560, 34079125, 36089195]; HRAS (IntAct) [PMID 34591642]; HTT (IntAct/BioGRID) [PMID 26496610]; KALRN (IntAct) [PMID 35914814]; KIF3A (IntAct) [PMID 35914814]; KPNA2 (BioGRID) [PMID 21988832]; KPNA4 (IntAct) [PMID 35914814]; MKLN1 (IntAct) [PMID 35914814]; MOGS (IntAct/BioGRID) [PMID 26496610]; NR2C2 (BioGRID) [PMID 30463901]; PARP1 (BioGRID) [PMID 34079125]; PIAS1 (IntAct) [PMID 35914814]; PIAS3 (IntAct) [PMID 35914814]; PLEKHA4 (BioGRID) [PMID 31091453]; PML (BioGRID) [PMID 20501696]; PRKN (BioGRID) [PMID 35256949]; PTK2 (IntAct) [PMID 35914814].
MORC3 interacts with RAD23A (BioGRID) [PMID 19013454]; RANBP9 (IntAct) [PMID 35914814]; RDH10 (IntAct/BioGRID) [PMID 26496610]; RETREG1 (IntAct) [PMID 35914814]; RNF123 (IntAct) [PMID 35914814]; RNF216 (IntAct/BioGRID) [PMID 32296183]; RNF4 (BioGRID) [PMID 29180619]; ROR1 (IntAct/BioGRID) [PMID 23153538]; RPS6KA1 (BioGRID) [PMID 31678930]; SFN (IntAct) [PMID 36931259]; SNAPIN (IntAct) [PMID 35914814]; SNTB1 (IntAct/BioGRID) [PMID 26496610]; SPTBN4 (IntAct) [PMID 35914814]; SRI (IntAct) [PMID 35914814]; SSRP1 (BioGRID) [PMID 35271311]; SUMO2 (BioGRID) [PMID 32786267]; SUMO3 (IntAct) [PMID 35914814]; SUZ12 (BioGRID) [PMID 27634302]; SYNE1 (BioGRID) [PMID 26496610]; SYNE2 (IntAct/BioGRID) [PMID 26496610]; TBX5 (BioGRID) [PMID 35182466]; TP53 (IntAct) [PMID 34591642]; TP53BP1 (IntAct/BioGRID) [PMID 29656893]; TRIB1 (IntAct/BioGRID) [PMID 26496610]; TRIM25 (BioGRID) [PMID 29117863].
MORC3 interacts with TRIM67 (BioGRID) [PMID 36215168]; UBC (BioGRID) [PMID 28190767]; UBE2I (IntAct) [PMID 35914814]; VIRMA (BioGRID) [PMID 29507755]; YWHAB (IntAct/BioGRID) [PMID 36931259]; YWHAE (IntAct/BioGRID) [PMID 36931259]; YWHAG (IntAct/BioGRID) [PMID 36931259]; YWHAH (IntAct/BioGRID) [PMID 36931259]; YWHAZ (BioGRID) [PMID 36931259]; ZMYM2 (BioGRID) [PMID 32891193]; ZMYM5 (IntAct) [PMID 35914814]; ZRANB1 (BioGRID) [PMID 35944360].